phosphatidylinositol-mediated signaling
Aspergillus nidulans FGSC A4, Gene Ontology annotations

The series of molecular signals in which a cell uses a phosphatidylinositol-mediated signaling to convert a signal into a response. Phosphatidylinositols include phosphatidylinositol (PtdIns) and its phosphorylated derivatives.

Identifier: GO:0048015
Synonyms: phosphatidylinositol-mediated signal transduction; phosphatidylinositol-mediated signalling; phosphoinositide-mediated signaling; phosphoinositide-mediated signalling
Parent terms: is a intracellular signal transduction
Aspect: biological process
Evidence codes: IBA biological aspect of ancestor; IEA electronic annotation

Genes annotated directly (4):
- stt4 (1-phosphatidylinositol 4-kinase STT4): involved in, IBA
- ANIA_02947 (putative phosphoinositide-specific phospholipase C): involved in, IBA
- ANIA_00664 (protein plcA): involved in, IBA
- ANIA_04709 (phosphatidylinositol 3-kinase VPS34): involved in, IBA; IEA
